# ZNF678 (zinc finger protein 678)

Organism: Homo sapiens
Source: ChEA3, ARCHS4 co-expression library
Content: the 300 genes whose expression follows the factor's most closely across public RNA-seq samples

Co-expressed genes (300):
RIF1, HELLS, QSER1, CBX5, CRACD, ENAH, SRP9, ACVR2B, KLHL23, FNBP1L, CXADR, TMPO, SDF4, SLC16A1, RO60, N4BP2, NUCB1, MRPL42, MMS22L, SINHCAF, ZNF644, PHF6, ARL5B, NUP155, MVP,
HLTF, FUBP1, ANXA11, TERF1, TIA1, FZD3, RAB5C, TET1, TRIM71, DDX47, CHML, CECR2, LRP10, ZNF770, NUDT21, ZNF711, RAB1B, NLGN4X, HACD3, MSH6, SEMA6A, LIN28B, HDAC2, LIN28A, NHLRC2,
PANK3, BPTF, ATAD5, MSH2, SHPRH, GRINA, IGF2BP1, HAUS6, PSIP1, CCDC14, GNB2, XPO1, EXO1, RPAP2, CAPZB, ABI2, EXOC5, KLHL15, CAND1, MIB1, ZNF121, WNK3, TLE5, STMN1, L1TD1,
ALG10B, U2SURP, UBE2V2, ASPM, ZNF518A, IGF2BP3, G2E3, ATP6V0C, DNA2, USP44, BRWD1, G3BP1, PHIP, PAICS, GINS1, LRRN1, SMC3, RBM12B, GULP1, NREP, AASS, SALL2, S100A11, HNRNPA1, POU2F1,
MPHOSPH9, PNISR, CAPNS1, ZNF254, LRRC40, NAE1, SUMO2, ZGRF1, TSPO, DCP2, TIGD1, ARHGDIA, WDHD1, LRP6, CD24, MYEF2, NAPA, TNPO1, SET, MORF4L1, TNFRSF1A, PRPF40A, ZNF100, MGA, ZNF207,
MINK1, USP9X, MDN1, EFHD2, CCNJ, PTBP2, ZIC5, FBXO5, FAT3, POLA1, TBL1XR1, BRCA2, CYBA, INTU, ZNF260, PRKDC, ACADVL, HMGB1, BTF3L4, MAP7D1, DPP7, CEP170, SUV39H2, STAT6, PFN1,
CCNG1, CSE1L, TMED9, BCAT1, CHMP4B, RNH1, XRCC2, XRCC5, ZBTB37, CFL1, POLR3G, GNAI2, CRIPTO, OGFR, ICE2, TPR, TMTC3, MGAT1, SOX11, PLEKHM2, PTPRG, BLM, PTAR1, IPO5, FGF13,
VASH2, ZNF738, ZBTB10, CCDC90B, ADGRL2, SUGT1, NUCKS1, TCERG1, PPAT, RCN2, BMPR1A, HNRNPU, ZNF850, SLC16A3, SMARCAD1, CLTB, EMP3, ETNK1, LMF2, GRN, CLPTM1, ZIC2, PRKACA, NASP, MAP3K11,
P4HB, LARS1, MTF2, KDM5B, SIRPA, NUP133, CEBPB, PXN, ZNF708, ZNF24, NAP1L1, NANOG, PUS7L, TTK, ZFP42, ZYX, TMBIM1, ZNF286A, INF2, TOP2B, PAWR, SALL4, RPS6KA4, EIF4E, CPSF6,
SLC38A10, GJC1, GPBP1, PDS5B, MSANTD3-TMEFF1, PNPLA6, ZNF107, ELOVL1, RHOC, SBNO2, ATP11C, LAMP1, TPD52L2, CASP8AP2, FSIP2, DRAP1, SRSF10, TFE3, CD151, ZIC3, CPSF2, DICER1, NUFIP2, MIPOL1, SMARCC1,
SOX4, BCL3, VBP1, ZNF519, NR1H2, BARD1, DEPDC1, PPP1R12C, RAD54B, CDC25A, MGAT4B, VMA21, LCORL, PPP1R9B, PGAP1, ARL6IP4, EHBP1L1, PHC1, KIF20B, VRK1, TMEM259, TMSB15A, TCIRG1, HMGB3, FBRS,
NPM1, WDR1, SEPHS1, MAD2L1, BCLAF1, MYSM1, KIF11, CORO1B, DTL, ZNF283, SMC4, DHFR, ALMS1, CD81, USP33, ARPC1B, CTDNEP1, PPP6R3, BUB1B, TNIP1, LASP1, CEP78, DNMT3B, KIF15, ZNF532
